Set: Atrial Hypertrophy
Species: Homo sapiens
Database: Harmonizome dataset DisGeNET Gene-Disease Associations
Link: https://www.disgenet.org/browser/0/1/0/C0340278
Set type: disease
Association: gene-disease associations curated from genetic association studies
Measurement: genetic association by data aggregation from genome-wide association and other genetic association studies

Genes (7):
- ALK (ALK receptor tyrosine kinase)
- CCN2 (cellular communication network factor 2)
- JPH2 (junctophilin 2)
- RYR2 (ryanodine receptor 2)
- SLC8A1 (solute carrier family 8 member A1)
- TLX2 (T cell leukemia homeobox 2)
- TNFRSF12A (TNF receptor superfamily member 12A)
